ribosomal subunit export from nucleus
Rattus norvegicus, Gene Ontology annotations

The directed movement of a ribosomal subunit from the nucleus into the cytoplasm.

Identifier: GO:0000054
Synonyms: ribosomal subunit export from cell nucleus; ribosomal subunit export out of nucleus; ribosomal subunit transport from nucleus to cytoplasm; ribosomal subunit-nucleus export
Parent terms: is a ribosome localization; is a nuclear export; is a establishment of organelle localization; part of ribosome biogenesis
Child terms with annotated genes: ribosomal large subunit export from nucleus (10); ribosomal small subunit export from nucleus (10)
Aspect: biological process
Evidence codes: IBA biological aspect of ancestor; IEA electronic annotation; ISO sequence orthology

Genes annotated directly (4):
- Xpo1 (exportin 1): involved in, IEA; ISO
- 1700009N14Rikl (RIKEN cDNA 1700009N14 gene like): involved in, IEA
- Eif6 (eukaryotic translation initiation factor 6): involved in, IBA; IEA
- Lsg1 (large 60S subunit nuclear export GTPase 1): involved in, IBA

Further genes annotated to more specific terms (12):
AABR07025089.1 AABR07055527.1 Ltv1 Nmd3 Nop9 Npm1 Nup160 Nup88 Ran Rasl2-9 Rps15 Sdad1
